# positive regulation of gene expression, epigenetic

Organism: Canis lupus familiaris
Source: Gene Ontology annotations
Aspect: biological process
Evidence codes: IEA electronic annotation

An epigenetic process that increases gene expression at specific genomic regions through chromatin remodeling either by modifying higher order chromatin fiber structure, nucleosomal histones, or the cytosine DNA demethylation.

Genes annotated directly (2):
- ALKBH4 (alkB homolog 4, lysine demethylase): involved in, IEA
- ALKBH1 (alkB homolog 1, histone H2A dioxygenase): involved in, IEA

Further genes annotated to more specific terms (36):
- KMT2A (lysine methyltransferase 2A)
- TET2 (tet methylcytosine dioxygenase 2)
- RBBP5 (RB binding protein 5, histone lysine methyltransferase complex subunit)
- EGR1 (early growth response 1)
- A0A8I3PNX4
- KDM5A (lysine demethylase 5A)
- DPY30 (dpy-30 histone methyltransferase complex regulatory subunit)
- ARID5B (AT-rich interaction domain 5B)
- VPS72 (vacuolar protein sorting 72 homolog)
- EP300 (E1A binding protein p300)
- A0A8I3PPJ5
- PHF2 (PHD finger protein 2)
- CTCFL (CCCTC-binding factor like)
- TET1 (tet methylcytosine dioxygenase 1)
- ATAD2B (ATPase family AAA domain containing 2B)
- RBM14 (RNA binding motif protein 14)
- SMARCB1 (SWI/SNF related, matrix associated, actin dependent regulator of chromatin, subfamily b, member 1)
- TRMT112 (tRNA methyltransferase activator subunit 11-2)
- SPI1 (Spi-1 proto-oncogene)
- WBP2 (WW domain binding protein 2)
- AICDA (activation induced cytidine deaminase)
- MYOCD (myocardin)
- APOBEC2 (apolipoprotein B mRNA editing enzyme catalytic subunit 2)
- SMARCD1 (SWI/SNF related, matrix associated, actin dependent regulator of chromatin, subfamily d, member 1)
- PADI2 (peptidyl arginine deiminase 2)
- KAT8 (lysine acetyltransferase 8)
- MEN1 (menin 1)
- ATAD2 (ATPase family AAA domain containing 2)
- ZNHIT1 (zinc finger HIT-type containing 1)
- A0A8I3PE00
- A0A8I3QAI9
- MACROH2A1 (macroH2A.1 histone)
- KAT7 (lysine acetyltransferase 7)
- OGG1 (8-oxoguanine DNA glycosylase)
- ATF2 (activating transcription factor 2)
- SPHK2 (sphingosine kinase 2)

Identifier: GO:0141137
Synonyms: activation of gene expression, epigenetic; up regulation of gene expression, epigenetic; up-regulation of gene expression, epigenetic; upregulation of gene expression, epigenetic
Parent terms: is a positive regulation of gene expression; is a epigenetic regulation of gene expression
Child terms with annotated genes: transcription initiation-coupled chromatin remodeling (36)
